WAY-321676
Homo sapiens, Probes & Drugs

Targets (6):
- ALOX15 (arachidonate 15-lipoxygenase): biochemical pActivity 4.5
- FTL (ferritin light chain): biochemical pActivity 4.55
- GAA (alpha glucosidase): biochemical pActivity 4.55
- KMT2A (lysine methyltransferase 2A): biochemical pActivity 4.75
- MAPT (microtubule associated protein tau): biochemical pActivity 4.68
- MEN1 (menin 1): biochemical pActivity 4.75
